Organism: Mus musculus
Source: Gene Ontology annotations
Aspect: molecular function
Evidence codes: IBA biological aspect of ancestor; IDA direct assay; IEA electronic annotation; IMP mutant phenotype; ISA sequence alignment; ISO sequence orthology; ISS sequence or structural similarity

Genes annotated directly (13):
- Galnt1: enables, IDA PMID:11278534; IDA PMID:12407114; IEA; IBA; 1 more
- Galnt10: enables, IDA PMID:11278534; IEA; IBA
- Galnt11: enables, IEA; ISS; IBA; ISO
- Galnt13: enables, IDA PMID:12407114; IEA; IBA; ISO
- Galnt16: enables, IEA; IBA; ISO
- Galnt18: enables, IEA; IBA; ISO
- Galnt2: enables, IEA; ISS; IBA; ISO; 1 more
- Galnt3: enables, IMP (part of protein O-linked glycosylation; occurs in cytoplasm; has input PR:000059636) PMID:31882545; IDA PMID:8912633; IEA; IBA; 1 more
- Galnt4: enables, IEA; ISS; IBA; ISO
- Galnt5: enables, IEA; IBA; ISO
- Galnt6: enables, IDA PMID:10464263; IEA; IBA; ISO
- Galnt7: enables, IDA PMID:11278534; IEA; IBA
- Galntl6: enables, IEA; ISO

Genes annotated directly: enables, IEA; IBA (5):
Galnt12, Galnt14, Galnt15, Galnt17, Galnt9

GO term: polypeptide N-acetylgalactosaminyltransferase activity
Catalysis of the reaction: UDP-N-acetyl-D-galactosamine + polypeptide = UDP + N-acetyl-D-galactosaminyl-polypeptide. This reaction is the modification of serine or threonine residues in polypeptide chains by the transfer of a N-acetylgalactose from UDP-N-acetylgalactose to the hydroxyl group of the amino acid; it is the first step in O-glycan biosynthesis.
Identifier: GO:0004653
Parent terms: is a acetylgalactosaminyltransferase activity; is a catalytic activity, acting on a protein
